Gene set: CSN1S1
Species: Homo sapiens
Database: Enrichr library BioPlex 2017
Set type: proteins that physically interact with the named protein or belong to its complex
Resource: http://bioplex.hms.harvard.edu/

Genes (12):
PDE10A, LTBP1, BCOR, ETV3, TIMP3, HSPA5, ERF, KLHL15, EMILIN3, CDKN2AIP, B4GALNT4, FAM120A
